Physiologic Disinhibition
Homo sapiens, Harmonizome dataset DisGeNET Gene-Phenotype Associations

Link: https://www.disgenet.org/browser/0/1/0/C0234410
Set type: phenotype
Association: gene-phenotype associations curated from genetic association studies
Measurement: genetic association by data aggregation from genome-wide association and other genetic association studies

Genes (23):
- ABCA7 (ATP binding cassette subfamily A member 7)
- APP (amyloid beta precursor protein)
- C9orf72 (C9orf72-SMCR8 complex subunit)
- CHCHD10 (coiled-coil-helix-coiled-coil-helix domain containing 10)
- CHMP2B (charged multivesicular body protein 2B)
- FMR1 (fragile X messenger ribonucleoprotein 1)
- FTL (ferritin light chain)
- FUS (FUS DNA/RNA binding protein)
- GRN (granulin precursor)
- MAPT (microtubule associated protein tau)
- PSEN1 (presenilin 1)
- PSEN2 (presenilin 2)
- SORL1 (sortilin related receptor 1)
- SPAST (spastin)
- SQSTM1 (sequestosome 1)
- TARDBP (TAR DNA binding protein)
- TBK1 (TANK binding kinase 1)
- TMEM106B (transmembrane protein 106B)
- TOMM40 (translocase of outer mitochondrial membrane 40)
- TREM2 (triggering receptor expressed on myeloid cells 2)
- TYROBP (transmembrane immune signaling adaptor TYROBP)
- VCP (valosin containing protein)
- VPS13A (vacuolar protein sorting 13 homolog A)
